microRNA set: EHHADH
Species: Homo sapiens
Database: miEAA, miRTarBase mature

microRNAs (14):
hsa-miR-1226-3p, hsa-miR-1271-3p, hsa-miR-1291, hsa-miR-3116, hsa-miR-328-3p, hsa-miR-4252, hsa-miR-550a-3-5p, hsa-miR-550a-5p, hsa-miR-550b-2-5p, hsa-miR-661, hsa-miR-6775-3p, hsa-miR-6807-5p, hsa-miR-6851-3p, hsa-miR-6889-3p
